beta-1,3-galactosyl-O-glycosyl-glycoprotein beta-1,3-N-acetylglucosaminyltransferase activity
Macaca mulatta, Gene Ontology annotations

Catalysis of the reaction: beta-D-galactosyl-1,3-(N-acetyl-D-glucosaminyl-1,6)-N-acetyl-D-galactosaminyl-R + UDP-N-acetyl-D-glucosamine = N-acetyl-beta-D-glucosaminyl-1,3-beta-D-galactosyl-1,3-(N-acetyl-beta-D-glucosaminyl-1,6)-N-acetyl-D-galactosaminyl-R + UDP.

Identifier: GO:0047223
Parent terms: is a acetylglucosaminyltransferase activity; is a catalytic activity, acting on a glycoprotein
Aspect: molecular function
Evidence codes: IBA biological aspect of ancestor; IEA electronic annotation

Genes annotated directly (1):
- POMGNT1 (protein O-linked mannose N-acetylglucosaminyltransferase 1 (beta 1,2-)): enables, IBA; IEA
